Transcription factor: Ebf1 (early B cell factor 1) (part 1 of 4)
Species: Mus musculus
Database: UniBind robust binding sites
Method: ChIP-seq peaks with a well-placed motif match, within 1000 bases of a transcription start site; from most of the collection's experiments

Genes with a site, most supported first (9667):
Septin2, Hdlbp, Sept2, Mterf2, Hnrnph1, Amz2, Ppm1a, Eif2b2, Mphosph8, Btf3-ps18, Clcn7, Cdc5l, B230354K17Rik, Rtca, ENSMUSG00000106269, Wbp11, BC049715, Aktip, Atg4d, Rabif, Sde2, Sec24a, Septin9, ENSMUSG00000020992, Cdkl1,
Vps8, Ezr, Ptpa, Slc17a9, Ube2q1, 4632404H12Rik, Pigv, Hip1r, Copg2, ENSMUSG00000085321, Gm15612, Tada3, Arpc4, Ppp1r12c, Mzf1, Klf13, Mesd, Gm49493, Arap1, Pik3c2a, ENSMUSG00000108461, Nsmce4a, Il27ra, ENSMUSG00000003812, Rnaseh2a,
Smpd3, ENSMUSG00000085168, Snx3, Vps26a, Fignl1, Trappc2b, Trim25, Tnrc6c, Aldh6a1, Lin52, Ap5m1, Exoc5, Pck2, Rhobtb2, Nudt18, Zfat, Dgat1, Hdac10, Cbx5, Hnrnpa1, Gm5165, Cdc42ep3, Gm17315, Epb41l4aos, Gm23639,
Mark2, Ablim1, Setx, Ell3, BC028528, Cfap276, Capzb, Dhrs3, Kmt5c, Gm24537, ENSMUSG00000074141, Rpl13a, Tlnrd1, Fus, Mir8111, Neil1, Shisa5, Stat1, Cnppd1, Retreg2, Lrrfip1, Arpc5, Rgl1, Ddit4, Chst3,
Cdh23, Hnrnph3, Pbld2, Lrrc75a, Arf2, Eapp, Hnrnpk, Rmi1, Slc30a5, Vcl, Dhrs4, Rnaseh2b, Klhl24, Nsun3, Abcg1, Wiz, ENSMUSG00000084600, Rab5a, Paip2, Gm50163, Klf9, Zdhhc12, Hspa5, Ckap2l, Gm14023,
Fam110a, Acot8, Zswim3, Ncoa3, Gm11464, ENSMUSG00000074513, 1700113A16Rik, S100a3, Ccdc171, Mrps15, Atp5if1, Gm12999, Mib2, Srd5a3, ENSMUSG00000081282, Hectd4, Tmed2, Bpgm, Cycs, 5430402O13Rik, Pcgf1, Rinl, Pex11a, Wdr93, Ucp2,
Pik3r2, ENSMUSG00000100691, Gm10631, Hinfp, Snupn, Pfkfb4, Gm38004, Nbeal1, Nmur1, Tex44, Efhd1, Cep170, Sdccag8, Utrn, Cdk19, ENSMUSG00000038491, Vsir, Rab36, 4930463O16Rik, Hsp90b1, Ttc41, ENSMUSG00000092686, Ddit3, ENSMUSG00000092384, LOC139637967,
Tnip1, Akap10, Mrpl27, Eme1, Abi3, Gngt2, Pcgf2, Psme3, Strada, Cd79b, Id2, Syne3, Wapl, ENSMUSG00000115007, Wdhd1, Socs4, Gm49150, Cab39l, Setdb2, Glyr1, Ubn1, Ppm1f, Flywch1, Gm16275, ENSMUSG00000117575,
Pim1, Cdkl4, Brd8, Kif20a, Hspa9, ENSMUSG00000100320, Ubxn1, Gm50343, Pik3ap1, Gfi1b, Cdk9, Mir2861, Mir3960, Dusp2, Ppp1r16b, Sdc4, Cd40, Gm14321, Tmem245, Ttc39b, Tut4, Mthfr, Clcn6, Faap20, Rint1,
Ppp1cb, Rhof, Tbl2, Prkrip1, Abtb1, Rassf4, Irgc, Cd22, Pold1, Atf5, Nup62, Atg16l2, Babam1, Banp, Gm27011, Tcf25, Alkbh8, Atr, 1700065D16Rik, ENSMUSG00000056418, Dnajc13, Upf3b, Mreg, Aamp, Pnkd,
Phlpp1, Gm20753, F730311O21Rik, Tagln2, Gm37306, 1700034H15Rik, Abhd17a, Gm29093, Mob3a, Izumo4, Natd1, ENSMUSG00000085235, Nr1d1, Acly, Ogfod3, Hexd, Rab10os, Cmah, ENSMUSG00000084788, Dusp22, Lman2, Dok3, C1qtnf6, Smim45, Cyp2d22,
Letmd1, ENSMUSG00000097827, Mapk1, Naa50, Atp6v1a, Cblb, Gbe1, Tbc1d24, Gm50254, Cmtr1, Ppp1r18, Ppp1r11, Lclat1, Snx2, Pold4, Sipa1, Fam111a, Got1, Acbd7, Vim, Tor4a, Cercam, ENSMUSG00000039798, Fnbp1, Itga6,
Cd82, Sppl2a, ENSMUSG00000082313, 1700003F12Rik, Iqcc, Sesn2, Gm12981, Ppp1r8, Mul1, Ccng2, Hvcn1, Limk1, Nsun5, Eif2ak1, Mrps33, ENSMUSG00000081872, Txnrd3, Wnk1, Pianp, Zscan22, Calm3, Cd79a, Zfp36, Gm44710, Trim66,
Gm45355, Cdt1, Msantd4, Topbp1, Twf2, A630001G21Rik, Gm28556, 4933439K11Rik, Mthfd1l, Gatd3a, Pcsk4, Reep6, Suox, Limk2, Trim16, Dhx33, Plekhh3, 4930417O22Rik, Recql5, Sap30bp, Dync2i1, Net1, Ero1b, Serpinb1-ps1, Il6st,
Pip4p1, Pdlim2, Spry2, Ppp1r16a, Igll1, 2510009E07Rik, Gm41517, Dll1, Jpt2, Clic5, Mta3, Egr1, Mzb1, Map4k2, Rasgrp2, Itga4, Atosb, Kdm4a, Tmem222, A430005L14Rik, Pex1, Rbm48, 1700071G01Rik, Selplg, Cabp1,
Diablo, Zcchc8, Tfr2, Cox19, ENSMUSG00000097321, Ptpn6, Gsk3a, Ceacam1, Map3k10, Plekhg2, Etfb, Etfbl, Napsa, Akt1s1, Snord35b, Gys1, Ruvbl2, Apbb1, Spns1, Ate1, Dpep2, Zfp821, Cmc2, Cenpn, ENSMUSG00000110498,
Cyp1a1, Gm20661, Pqbp1, Timm17b, F8, Fundc2, Tceanc, Cspp1, Gm26080, Rnu4atac, ENSMUSG00000107722, Epb41l5, Steap3, Arl8a, Ppox, Gm37280, Ifngr1, Rsph14, Specc1l, Csnk1g2, Baz2a, Zfp287, Aurkb, Stat5b, Hid1,
Smc6, Gen1, 5830428M24Rik, Tmem167, Xrcc4, Mir449c, Cdc20b, Dph3, Oxnad1, Wdfy4, Mapk1ip1l, ENSMUSG00000114977, Mmp14, Sacs, Mtss1, Rac2, Pick1, Gm49486, B3gnt5, Hcls1, Ppp2r1a, Gm49761, ENSMUSG00000117488, Brd2, Mad2l1bp,
Sap130, Gpr137, Bad, Rtn3, Dpp7, St6galnac6, Tasp1, Ift80, Smc4, ENSMUSG00000088597, Ints3, S100a10, Btbd19, AU040320, Ncdn, Alpl, ENSMUSG00000084807, Ccdc18, Tmed5, Ywhag, Arhgap25, Gm44198, Tulp3, Gm26770, Sinhcaf,
Fbxo46, Tbc1d17, Ftl1, ENSMUSG00000110350, Gm32633, Zfp629, Pofut3, Ubxn8, Niban3, Rab8a, Gm16091, Ddx19b, Cmip, Gm5122, U2surp, Gm28424, Cmtm7, Il2rg, ENSMUSG00000092463, Kcnq5, ENSMUSG00000087538, Rnpep, Fuca2, Fyn, 1700027J07Rik,
Midn, Irak3, Ugp2, Gm12043, Mtif2, Gm12265, Ywhae, Tac4, Cwc25, Rnf157, Afmid, Tk1, Pnn, Trmt61a, Tasor2, Gm48302, ENSMUSG00000113631, Adk, Gm48940, Esd, ENSMUSG00000097493, Lratd2, Tst, Mpst, Gm25999,
Gm49458, Tnk2, Msrb1, Uqcc2, Akap8l, H2-DMb2, Plcl2, Rnf138, Rps6kb2, Usp6nl, ENSMUSG00000118578, Qrfp, Fkbp7, Zswim2, Dnajc17, Zfyve19, Gm14029, Dhx35, Zc2hc1a, Gyg1, Gm20750, Gm37584, Lyn, Dnaja1, Mir207,
Erp44, Invs, Hpca, Rchy1, Thap6, Lrrc8c, Ficd, Oasl2, Hip1, ENSMUSG00000088188, Bhlha15, Lnx2, Polr1d, Igkv2-112, Igkv2-109, Aak1, 2610306M01Rik, Mtmr14, Gpr19, 2810454H06Rik, Mybpc2, Stard10, Prr14, Orai3, Tnni2,
Tssc4, Arhgef7, Sh3rf1, Adgrg1, Cxcr5, Pou2af1, Csk, Sltm, Mindy2, Gm10642, Traip, Gm17020, Gm37535, Tmem237, ENSMUSG00000097573, Ubxn4, Elk4, Opn3, Chml, Tmem63a, Nek2, Gm38037, Pkib, Atp8b3, Gm10778,
Gm29585, Xtbd1, Zkscan17, 4933439C10Rik, Mnt, Spag9, Birc5, ENSMUSG00000085434, Gm11738, Slc25a10, ENSMUSG00000086929, Cbll1, Gm29541, Sipa1l1, Gm48242, Kcnk13, Jag2, Gm22013, Top2b, ENSMUSG00000089241, Zfp219, Gm49086, Slc7a7, Dscc1, Tmem65,
ENSMUSG00000101132, Gm37042, Arhgap39, Sun2, Gm16576, 9030404E10Rik, Il10rb, Dynlt1c, Btnl1, ENSMUSG00000087443, Sgo1, Fam53c, Ndfip1, Yipf5, Dmxl1, Sec11c, Arrdc1, ENSMUSG00000094382, Sh2d3c, Trim44, Pank2, Rassf2, Lrrn4, Snx5, Mgme1,
Ttpal, Zfp663, Foxo1, Nhlrc3, Proser1, Siah2, 4930593A02Rik, 4930589L23Rik, Iqgap3, Polr1e, Txn1, Ndufs5, Phactr4, Tnfrsf9, 4930405L22Rik, Stim2, 4930519G04Rik, Mapkapk5, Adam1a, Gm42878, Stx2, Gm43091, Lfng, Gm43703, Ahcyl2,
Nup205, Zc3hav1, Sh2d6, Gm28720, Gm43936, Isy1, Csgalnact2, Cd69, Epn1, Zfp446, Map4k1, Eif3k, Cd37, Zdhhc13, Arhgef17, Btbd10, Ppp4c, Xkr5, Dda1, Cibar2, Hyls1, Pate2, Mir7086, Kif23, Smad6,
Ppp2r3d, Rpl39, Sash3, F9, Bclaf3, Stat4, Farsb, Ugt1a6a, Tnnt2, Gm37759, Mtrf1l, Cep290, Tmtc3, Esyt1, Gm12052, Gm12064, Gm12066, Cyfip2, Irf1, Kctd11, Mir6924, Mir3971, Rhbdl3, ENSMUSG00000084796, Dynll2,
Pip4k2b, Mir8102, 1810010H24Rik, ENSMUSG00000086306, Rock2, ENSMUSG00000025867, Tifab, Tut7, ENSMUSG00000114354, Ptch1, Usp54, ENSMUSG00000099966, Actr8, Prmt5, Stk24, Golph3, 1810049J17Rik, Plec, Ncf4, ENSMUSG00000116409, Pced1b, B4galt4, Usp16, Slc35b2, Gtf2f1,
ENSMUSG00000109739, Rhoq, Mcfd2, Fbxo11, Osbpl1a, Malt1, Ankrd2, Arl3, Sfxn2, Gm30381, Apbb1ip, Tubb4b, Ggta1, ENSMUSG00000086980, Ankrd63, Astl, Stk35, ENSMUSG00000104166, Gm38034, Map9, Ubqln4, Acp6, Gm43121, Rragd, Cfap206,
Ecpas, Dennd4c, Yipf1, Stmn1, ENSMUSG00000092812, Fbxo42, Abhd1, Ppm1g, Pigg, Gm43081, Atp5me, ENSMUSG00000118523, Slc46a3, Prr15, 9130019P16Rik, Igkv2-137, Gm42720, ENSMUSG00000101655, ENSMUSG00000107989, Il17ra, Bhlhe41, Klhl42, Amn1, Zfp628, Gm45508,
Ceacam2, Zfp607a, Psmc4, 1700008O03Rik, ENSMUSG00000109149, Katnip, Gtf3c1, Nupr1, Fimp1, Mrgpre, LTO1, Stxbp2, Plpbp, ENSMUSG00000091154, Eif4ebp1, Snx25, Gm15634, Csgalnact1, Sin3b, Nod2, Gm26759, Cdon, Nrg4, Tmem266, Tspan3,
2300009A05Rik, Gm16759, Nbeal2, Gm31410, Plxna3, Gm38342, Agfg1, ENSMUSG00000093782, Tfcp2l1, Nucks1, Acbd6, Tbx19, Tfb2m, Cnst, Srp9, Tnfaip3, Hbs1l, Mcm9, Rufy2, Gm15122, Rexo1, Slc25a3, Mars1, Zpbp, Gm5431,
Mgat4b, Rai1, 2810408A11Rik, Neurl4, Vmo1, Derl2, Mis12, Ypel2, Lrrc59, Hcrt, Vat1, ENSMUSG00000065944, Etv4, Gm11659, ENSMUSG00000106014, Ddx5, Rab37, Mia2, Gm47869, Nek9, Hsp90aa1, Gm47076, Gm29458, Ninj1, Gm32307,
ENSMUSG00000115523, Dleu2, Polr3d, Mir320, Ttc33, ENSMUSG00000087532, Oxr1, ENSMUSG00000116289, Gga1, Adsl, Arvcf, Gm9697, Gm536, Itpr3, Angptl4, Csnk2b, Gpank1, Gm49887, ENSMUSG00000087710, Cul2, Gm49970, Apc, Gm10548, Acaa2, ENSMUSG00000088689,
Gm23119, Zfp407, 2010003K11Rik, Mrpl11, Mms19, Ubtd1, Cacnb2, ENSMUSG00000075525, Sapcd2, Tbc1d13, Stxbp1, ENSMUSG00000085397, P2rx3, Hipk3, Adissp, ENSMUSG00000087405, Chd6, Gm45447, Mybl2, Ppdpf, Tpd52l2, ENSMUSG00000086389, Magi3, Gm12524, Pkn2,
9530052C20Rik, Gm43646, Zfp292, Sit1, Glipr2, Pakap, ENSMUSG00000085549, Zfp69, Thrap3, Gm37270, Ubiad1, Gm20421, Abcf2, Eif2b4, Snx17, Gm22847, Tbc1d1, Srsf9, Plbd2, Kmt5a, Ccdc92, Zfp664, Ncor2, Srrt, Coxfa4,
Gpr37, Zfp800, Igkv1-135, Igkv15-101, Gm43586, Brpf1, ENSMUSG00000030337, Zfp667, Dpf1, Dpy19l3, Gm45713, Flt3l, Dbp, Fam168a, Eef2k, Il21r, Spn, Ifi30, ENSMUSG00000110575, Thap11, Meak7, Gm45805, Raver1, ENSMUSG00000086016, ENSMUSG00000111497,
Prmt2ip, Aph1c, Gm17098, Nmnat3, Ackr4, Gm47000, Csrnp1, ENSMUSG00000111639, Eif1b, D830035M03Rik, Gla, Hnrnph2, Gm23126, Nck2, ENSMUSG00000093843, Eif4e2, Mgat5, Dedd, Akt3, Ust, Zfp365, Apc2, Tmpo, Ube2n, E2f7,
ENSMUSG00000092593, Mbd6, Tns3, Tcf7, Plscr3, Lig3, Gm11423, Cltc, Luc7l3, Arhgap27os3, Limd2, Cep95, 2810032G03Rik, Cpsf3, ENSMUSG00000062352, Foxn3, Ttc7b, Gm11292, H4c9, H2ac11, ENSMUSG00000105433, ENSMUSG00000100022, Rnf44, ENSMUSG00000113473, Gm31219,
Ankra2, Gpbp1, Prkcd, Gm25498, ENSMUSG00000101797, ENSMUSG00000102151, Prkaa1, ENSMUSG00000097232, ENSMUSG00000091412, Slc45a4, Lrrc14, Recql4, ENSMUSG00000115962, Smarcd1, Septin12, ENSMUSG00000085732, Ubxn7, Fyttd1, Zbtb11, ENSMUSG00000102101, Chmp2b, Gm30726, Zdhhc14, Mapk14, Gtpbp2,
Srbd1, Cemip2, Rnls, Hhex, Gm20395, Phyh, Gm53031, Celf1, Vps18, Setd7, Lrba, Tmem79, Gnai3, Prpf38b, C9orf72, ENSMUSG00000084828, Shb, Tusc1, Mier1, Lrrc42, Ift25, Artn, Mtf1, Spocd1, Szrd1,
N4bp2, ENSMUSG00000106978, Gm42161, Abhd11, Gm43372, Zfand2a, Irf5, Gm43999, Gm44123, Bhlhe40, 0610040F04Rik, Apold1, Prkcg, Zfp784, Napa, Gm44970, Sertad3, Prx, ENSMUSG00000087371, Samd4b, Klk4, Nr1h2, Zfp143, ENSMUSG00000073867, Coro1a,
Ptdss2, Ash2l, Slc10a7, Clgn, Nutf2, ENSMUSG00000110586, Nfat5, Aprt, Hspa8, Dixdc1, Hmg20a, Peak1, Adpgk, Myo1e, Dag1, Xirp1, Snrk, Tsn, Aida, Brox, Camk1g, Aig1, Cenpw, Trmt11, Gm31992,
Man1a, Gm16998, Klf16, Gipc3, Mfsd12, Nudcd3, A730071L15Rik, Galnt10, Ctdnep1, Elp5, ENSMUSG00000105100, ENSMUSG00000105756, Rffl, Rnf43, Supt4a, Stac2, Arhgap27, Smarcd2, C1qtnf1, ENSMUSG00000113898, Atg2b, Gskip, ENSMUSG00000091498, Tex22, Gng4,
Acot13, Tdp2, Serpinb6b, Gm47730, Hnrnpa0, Pcsk1, F2r, Tmem267, 3110070M22Rik, Zbtb35, ENSMUSG00000114586, Ppp3cb, 1810062O18Rik, Gm47920, Khnyn, Gm24844, Retreg1, Kcnh3, Zfp385a, Nckap1l, ENSMUSG00000116691, 6330415G19Rik, Srrm2, ENSMUSG00000095947, H2-Eb2,
Hspa1b, Mrpl14, Tmem63b, Ubr2, Ccnd3, Uhrf1, Dennd1c, Tgif1, ENSMUSG00000117628, Tnfaip8, Tcof1, 4930503L19Rik, Stard6, Sf1, ENSMUSG00000079467, Fkbp2, Atad1, Stambpl1, Stam, Stamos, Mir7655, Arhgap21, Gm13375, Prpf40a, Plcb2,
B2m, Zc3h8, Mrgbp, Ogfr, Zbtb7b, Snx27, Gdap2, Wdr3, Sike1, Strip1, ENSMUSG00000078604, Csf1, Syde2, Gem, Bach2, Grhpr, Oma1, Cdcp2, Mutyh, Toe1, Hivep3, Zfp46, 4930455G09Rik, Gatad1, Prkag2,
Kmt2c, Atp10d, Usp46, Gbp9, 2900026A02Rik, Bri3bp, Nupr2, ENSMUSG00000092402, 2210408F21Rik, Kdm3a, Hk2, Nfu1, Ssc5d, Zc3h4, Zfp93, ENSMUSG00000084974, Numbl, Akt2, Odad1, Gm45442, Mef2a, Zfp710, Gm44919, Nars2, C230038L03Rik,
Lrrc32, Mir139, Rhog, Sh2b1, Zfp688, Bcl7c, Mir762, Ctbp2, Fgfr2, Ifitm1, Vps36, Clcn3, Nkd1, Pdp2, Ciao2b, Adat1, Gramd1b, Gm47205, Tpm1, Tmem108, Jpx, ENSMUSG00000099189, Ctps2, Ncoa2, 1700066M21Rik,
4930558J18Rik, Asb1, Slc60a1, Plekha6, Rcsd1, Slamf7, Gm37706, ENSMUSG00000103979, Ppp2r5a, ENSMUSG00000046463, Gtf3c6, ENSMUSG00000065870, Snord3a, Gm23223, Ppa1, Snrpd3, Gucd1, Tle6, Tcp11l2, Pes1, Tmem17, Slc47a2, Pik3r6, Arrb2, Myo1c,
Cpd, Rpl23a, ENSMUSG00000065676, Slc46a1, Mrps23, Ngfr, Tubg2, H3f3b, ENSMUSG00000088119, Rab10, Adam17, Gm49586, Hbp1, Pals1, Psen1, Rreb1, Fgd3, Platr25, ENSMUSG00000096098, Rpl15, Nkiras1, Hmbox1, Ints9, Dmtn, Gm30246,
Gm37947, St3gal1, Xrcc6, Endou, Cela1, Hmox2, Carhsp1, 2610318N02Rik, Thap7, Gm49785, Fetub, 1600019K03Rik, Mir6367, Arhgdig, Dusp1, Crebrf, Taf11, Gm49801, Zfp523, ENSMUSG00000117171, Gm49861, Catsperd, Lonp1, Dus3l, Alkbh7,
Spast, Srsf7, Ttc39d, Slc25a46, ENSMUSG00000092124, Chka, Banf1, Ostf1, Nmrk1, Carnmt1, Cutc, Cox15, Mxi1, Nmt2, Itih5, ENSMUSG00000070271, Otud1, Gm38287, Uap1l1, Lcn6, Nr6a1, Epc2, Gpd2, ENSMUSG00000054181, Ttc21b,
Slc35c1, ENSMUSG00000099470, Mcts2, Dusp15, Zbtb46, Sh2d2a, Thbs3, Tent5c, ENSMUSG00000053957, Ank2, ENSMUSG00000085558, Ifna4, Leprot, Czib, Ago1, Khdrbs1, Gm12962, Fgr, Arid1a, Exosc10, Pank4, Fam53a, ENSMUSG00000097271, Ociad1, Ptpn13,
Cdc7, ENSMUSG00000087336, Bcl7a, Bcl7b, Gm43150, Lncpint, ENSMUSG00000106630, Igkv1-110, Igkv1-108, Igkv1-35, Aup1, Htra2, Mxd1, Tmf1, Usp18, M6pr, Zfp384, Irag2, Dmpk, Phldb3, Sertad1, Timm50, Gm53047, Pak4, Catsperg1,
Fxyd7, Cebpg, ENSMUSG00000108333, Ptov1, Emp3, Chaserr, Ppme1, C2cd3, ENSMUSG00000053081, Usp31, Oat, ENSMUSG00000097595, Phrf1, Large1, Smarca5, Gm45892, Gm31718, Panx1, Gm31871, C2cd2l, Stoml1, Rfx7, 4930509E16Rik, Irak1bp1, Pcolce2,
Gm16127, Cmtm8, AI597479, Tgfbrap1, Ino80d, Ino80dos, Acadl, ENSMUSG00000094655, Sh3bp4, Stk25, Gm28536, Gm25384, Gm29597, Rassf5, Usf1, Drc8, Ahctf1, ENSMUSG00000073486, Gm38245, Zc3h12d, Map3k5, ENSMUSG00000092051, Mical1, Asf1a, Ank3,
Sbno2, Cirbp, Tjp3, Socs2, ENSMUSG00000112289, ENSMUSG00000112430, Tbk1, Ikzf4, Gm26876, Nprl3, Vdac1, Zkscan6, Rpl26, Coro6, Suz12, Nkiras2, Rab5c, Tlk2, ENSMUSG00000099681, Gm11729, Faap100, Myadml2, Myadml2os, Atxn7l1, Six4,
Vti1b, Dlst, Gtf2a1, Begain, Rcor1, Zfyve21, Xrcc3, Zkscan4, Polk, Cert1, Sfmbt1, Spag1, Ptp4a3, Slc39a4, Zfp647, Poldip3, Rnu12, Zbed4, Slc48a1, Tns2, Socs1, Ranbp1, Trmt2a, Camk2n2, Gabpa,
Atp5pf, Ifnar1, Morc3, ENSMUSG00000116927, Mrps34, Eme2, Uqcc4, Brpf3, Gm49864, Glo1, Gm16181, Flot1, Cd2ap, Ticam1, Micos13, Zfp397, Ube2d2a, Mppe1, B430212C06Rik, Rnmt, Mims1, Naa12, Txnl4a, Lrp5, Eif1ad,
Kcnk4, Eml3, Rom1, Ms4a6b, Patl1, Slc25a28, BC037704, Btrc, ENSMUSG00000114673, Fbxw4, Pdzd8, Olfm1, Ntng2, Gsn, Zbtb6, Dgkz, Lmo2, Dtwd1, Fam227b, Rgs19, 5031434O11Rik, Gm38200, Smad9, Trim2, Lamtor2,
Rit1, Gm23723, Gm43712, Atp1a1, Tspan2, Tspan2os, Tmem167b, 4930432M17Rik, Gm43072, Ubap1, Ccdc107, Rmrp, Kti12, ENSMUSG00000089588, Tent5b, Mtfr1l, Casp9, Phf13, Prkcz, Rundc3b, Hycc1, Dpysl5, Nop14, Grk4, Commd8,
Cops4, ENSMUSG00000087786, Plac8, Gm22557, ENSMUSG00000106913, Plod3, Znhit1, Fmc1, Igkv9-129, Igkv9-123, Igkv11-114, ENSMUSG00000072950, Rab43, Foxp1, Tmem40, Gm44260, Etfrf1, Dnai7, Zfp28, Arhgap35, Ap2s1, Zfp296, ENSMUSG00000108523, Shank1, Gas2,
Chsy1, Gm44899, Thap12, ENSMUSG00000086477, 4930431P19Rik, Ccp110, Mapk3, Zfp668, Ppp2r2d, Mapk1ip1, Paox, Fadd, Slc25a15, 1810012K16Rik, Gm45469, Sap30, Jund, Il15, Mir27a, Mir24-2, Mir23a, Gm26532, Mir3074-2, Gm15889, Bbs9,
Scn2b, Zw10, ENSMUSG00000105991, Pts, Gm47077, Psma4, AY074887, Nptn, Rab11a, Parp16, Stag1, Gm7364, Pcbp4, Zmynd10, Tusc2, Lyzl4, Was, Gdi1, Pbdc1, Sh3kbp1, Cnnm3, Boll, Abi2, Bard1, ENSMUSG00000093956,
Pfkfb2, Gm29427, Srgap2, Fam72a, Fam20b, Vamp4, Fcrlb, Vangl2, Igsf8, Lin9, Gm5533, Cr1l, Akap12, Zbtb2, Gm33056, E030030I06Rik, Ccdc138, ENSMUSG00000055872, Gm48495, Stk11, Dapk3, ENSMUSG00000053603, B4galnt1, ENSMUSG00000098057, Naca,
Lif, Polm, Tax1bp3, Emc6, Srr, Smg6, Crk, Taok1, Kcnh4, ENSMUSG00000085594, Ppy, Bloodlinc, Mtnap1, Vcf1, Gprc5c, Evpl, Pnpla8, Max, Gphn, Gm48226, Calm1, Gm10432, Rin3, 1700001K19Rik, ENSMUSG00000076695,
Prpf4b, ENSMUSG00000113170, Hivep1, Phf2, ENSMUSG00000086889, Susd3, ENSMUSG00000080454, Golm1, Gm55122, Atg10, Rad17, ENSMUSG00000052293, ENSMUSG00000078941, Kif2a, Dnah1, Gm49217, ENSMUSG00000089901, Phyhip, Gm31072, 1700100I10Rik, Ankrd33b, Gm49300, Eef1d, Tigd5, Il2rb,
Tspo, Pfkm, Tra2b, St6gal1, Hspbap1, Mir155, Mis18a, Clic6, Bicdl2, Hmga1, Gm49774, Gm50017, Slc37a1, ENSMUSG00000118295, H2-DMa, Foxp4, Mllt1, Gm4705, Yipf4, Rock1, Gm50145, Cystm1, Csnk1g3, Camk2a, Dym,
Hdhd2, F830208F22Rik, Gm10524, Pcx, Rbm14, Gm21992, Prdx5, Trmt112, Gm54798, Rcor2, Atl3, Slc3a2, Gm25855, Gm25894, ENSMUSG00000108414, Zp1, ENSMUSG00000086213, Tnks2, Cuedc2, Sh3pxd2a, ENSMUSG00000085766, Fubp3, Pomt1, ENSMUSG00000086216, Dennd1a,
Gm25081, ENSMUSG00000098320, ENSMUSG00000082152, Itgav, Ptprj, Slc12a6, Ccdc9b, Ctdspl2, Mageb3, Vps16, Pced1a, Acss1, E130215H24Rik, Ninl, Bpi, Zfp335, Zfp335os, ENSMUSG00000085274, Gm14291, Pmepa1, Pmepa1os, Rab33b, Gm38160, Mfsd1, Bche,
Gm26343, Pmf1, Mtx1, Ampd2, Cyb561d1, Cdc14a, Usp53, Fubp1, Dnajb4, Erich3, Dnajc6, Osbpl9, Akr1a1, Elovl1, Cdc20, Gja4, Pum1, Ifnlr1, Mfap2, Tmem82, Acap3, Pusl1, Perm1, Tmem243, Fam185a,
Ccdc146, Lcorl, ENSMUSG00000105459, Zcchc4, Ugdh, Kdr, Ube3b, Mlec, ENSMUSG00000107353, ENSMUSG00000080412, Rasal1, Gm15749, Tmem116, Erp29, Gm15751, Fis1, ENSMUSG00000106476, Cyp2w1, 4930573C15Rik, Ica1, Cped1, Fam3c, Lrguk, Ezh2, Zfp467,
Mturn, Gm28402, Igkv14-126-1, Igkv1-88, Igkv6-15, Tmem43, Chchd4, Il5ra, Gm43935, Atp2b2, Gm15083, Cecr2, Lpcat3, Kcna5, Emp1, Gm44086, ENSMUSG00000098900, ENSMUSG00000110105, Ceacam9, Zfp428, Dedd2, B3gnt8, Zfp780b, Alkbh6, ENSMUSG00000108950,
Man2a2, Iqgap1, Ctsc, Rsf1, Tmem9b, Slc5a11, Atxn2l, Zfp646, Bckdk, Pwwp2b, Irf7, Dusp4, ENSMUSG00000087266, ENSMUSG00000080058, Brme1, Cc2d1a, Klf1, Gm45758, Phaf1, Carmil2, Ap1g1, Snai3, Taf5l, Commd4, Fbxo9,
Dipk2a, Rbm6, Lamb2, Vipr1, Hprt1, Gm16894, Inpp1, Maip1, Tyw5, Fam117b, Igfbp2, Cdk5r2, Ccdc195, Gm37510, Smg7, Zbtb37, Gas5, Olfml2b, ENSMUSG00000097352, Ncoa7, Cd24a, 4933404K13Rik, Sh3rf3, ENSMUSG00000055958, Gstt2,
Polrmt, Pwwp3a, Lmnb2, Actr6, ENSMUSG00000112082, Gm34983, Csrp2, Krr1, Cand1, Xpot, Ctdsp2, Os9, Fbxo48, Eldr, Slc1a4, Pank3, Rnf145, Gas7, Med31, 4930563E22Rik, Slc13a5, ENSMUSG00000086951, Atp2a3, Pafah1b1, Traf4,
Heatr6, ENSMUSG00000018378, Sp2, Neurod2, Ormdl3, Msl1, Jup, Odad4, Cnp, Dnajc7, Rundc1, Gm27029, Ptges3l, Gpatch8, Fmnl1, Mettl2, Mir7223, Gpr142, Smim5, Sphk1, Qtgal, Bzw2, Ankmy2, Nfkbia, Sgpp1,
Ptgr2, ENSMUSG00000094546, Edaradd, Tubb2b, Gm49350, Riok1, Cage1, Dek, ENSMUSG00000114681, ENSMUSG00000076246, Zfp935, Clptm1l, Rfesd, 3830408C21Rik, Mier3, Gm47743, Samd4, Rnase11, Sall2, Psme1, Nup58, Spata13, Tnfrsf19, Tpt1, Gm4285,
Kbtbd6, Selenop, ENSMUSG00000115676, Scrib, Tmem184b, Nptxr, Tab1, 5031439G07Rik, Yaf2, Senp1, ENSMUSG00000097150, 4930578M01Rik, Dip2b, Map3k12, Parp14, Spice1, ENSMUSG00000116919, Zfp654, Cggbp1, Ifngr2, Itsn1, Cryzl1, Mrps6, Slc5a3, Gm49711,
6530411M01Rik, Zfp53, Pacsin1, Tsbp1, Hspa1l, Hspa1a, Gm20391, Runx2, ENSMUSG00000073394, Rsph9, Ndufa11, Vmac, Slc39a6, Pcdhac1, Zfp608, Gm4221, Gm50424, Zfp236, Mus81, ENSMUSG00000117966, Zfta, Entpd7, Pprc1, Acsl5, Msantd7,
Hspa14, ENSMUSG00000087485, Notch1, AA645442, Vav2, Tor1b, ENSMUSG00000085087, Rabgap1, Zbtb26, Tanc1, Gpr155, ENSMUSG00000087176, Api5, Nusap1, Oip5, Aar2, Dlgap4, 4930405A21Rik, Samhd1, Cass4, Mynn, Elf2, Rfxap, Tiparp, 4931440P22Rik,
Fcrl1, ENSMUSG00000088185, Gm43435, Dph5, A930005H10Rik, Cnn3, Gm42928, Gm42929, Elovl6, Gm35986, Tmem64, Nr4a3, Rgs3, Atp6v1g1, Psip1, Rraga, Mllt3, Gm12631, ENSMUSG00000085749, Yrdc, 1110065P20Rik, Oscp1, Phc2, ENSMUSG00000087575, Myom3,
Luzp1, Tnfrsf1b, Miip, Fv1, Park7, Kcnab2, Nphp4, Crot, ENSMUSG00000099209, Gm37153, Smarcd3, Slbp, ENSMUSG00000106834, Gm43184, Gm43183, Klf3, Gm28865, Hsd17b11, Fbrsl1, Gm42596, Ksr2, Nipsnap2, Gtf2i, Cldn4, Stx1a,
ENSMUSG00000029720, Fbxo24, Lrch4, Pds5b, Rncr4, Fam131b, Gimap6, Igkv1-131, Igkv1-122, Igkv14-118-2, Igkv1-117, Igkv6-17, Igkv6-14, Gm44124, Chd4, Mir7045, Fgfr1op2, Ints13, Myadm, Ttyh1, 9430041J12Rik, Leng9, Gm29443, Fosb, Gm16174,
Zfp574, Dyrk1b, Zfp30, Nphs1, Kirrel2, Usf2, ENSMUSG00000097750, Ankrd27, Rgs9bp, 1600014C10Rik, Gm2788, E030018B13Rik, ENSMUSG00000087896, Idh2, Omp, Plekhb1, Plekha7, Tmc5, Cd19, Acadsb, Ikzf5, Tnnt3, Gm35520, Tma16, Tmem161a,
Crlf1, Or2z9, Ccdc102a, Utp4, Chtf8, Derpc, Zfp1, 1700030J22Rik, Pde4a, Spc24, Zbtb44, ENSMUSG00000111673, Aplp2, Jhy, Cib2, Bbs4, Coro2b, Rbpms2, Spsb4, Cep63, Anapc13, Gm28959, Rassf1, Hyal2, Ndufaf3,
ENSMUSG00000103103, Azi2, Cmc1, Gm17399, Arhgap4, Prkx, Cstf2, Kantr, Map7d2, Cdkl5, Reps2, ENSMUSG00000097797, Fam135a, Gm37580, Arid5a, Akap19, Gm38162, Thap4, Atg4b, Zcchc2, Gm7160, Gm37120, Rgs8, Tor3a, 4930523C07Rik,
ENSMUSG00000104111, Gm26224, Gm22489, Cenpl, Dars2, Mpzl1, ENSMUSG00000099303, Katna1, Dcbld1, Mcu, ENSMUSG00000071280, Gzmm, Tcf3, ENSMUSG00000089228, Sgta, Pip5k1c, Hmg20b, Txnrd1, Elk3, Poc1b, Galnt4, Gm48768, Ccnjl, Ublcp1, Mgat1,
Snord49b, Snord49a, 2410006H16Rik, P2rx5, Dph1, Ddx52, Med13, Mir142b, Mir142, ENSMUSG00000108634, Tob1, Mllt6, Gosr2, C130046K22Rik, Myl4, Psmd12, Gna13, Gm11696, Fbf1, St6galnac2, Cyth1, Cbx2, Eif4a3, Cep131, Arhgdia,
Fasn, Trappc6b, Sos2, AI463170, Gm30025, Entpd5, Vash1, Chga, Itpk1, Btbd7, Serpina3f, Pacs2, Carmil1, Gm48707, Nsd1, Mxd3, Arsk, Skic3, Gm35215, Zswim6, Gm47907, Nt5dc2, Ncoa4, Mapk8, Txndc16,
Gpr137c, Lrp10, ENSMUSG00000115767, Trim35, 1700001G11Rik, R3hcc1, ENSMUSG00000114446, Klf10, Cyrib, Zfp707, ENSMUSG00000116120, ENSMUSG00000116413, Triobp, Kcnj4, Gm23220, Xpnpep3, St13, Zc3h7b, Prr5, Creld2, Alg12, Chkb, ENSMUSG00000079242, Gm44502, Slc38a1,
Tmbim6, Gm37322, Srl, Sdf2l1, Med15, Zdhhc8, Vwa5b2, Gm49748, Gm15651, Lpp, Dlg1, Meltf, Bex6, Gm15657, Ccdc191, Qtrt2, Gm29686, Cdc50c, Ripk4, Ccr6, Pigq, Smim29, ENSMUSG00000116884, Brd4, Gm26549,
Ddr1, Vav1, Vapa, Ehd3, Pigf, Cript, Ttc7, 4833418N02Rik, Kctd1, Kdm3b, Prob1, Seh1l, Gm26910, Ptgr3, Tcirg1, Aldh3b1, Kdm2a, Flrt1, Slc15a3, Il33, Pank1, Pcgf5, Pi4k2a, Hps6, Grk5,
Fam171a1, Spag6, Gpr107, D330023K18Rik, Ak1, Lrsam1, Rpl12, Gapvd1, Stam2, Marchf7, Stk39, Atp5mc3, Gm14137, Ubr1, Itpripl1, Ciao1, Tmem127, Ebf4, Spef1, ENSMUSG00000081450, Tbc1d20, ENSMUSG00000079001, Src, Ywhab, Dbndd2,
Kcnb1, 1110018N20Rik, Cebpb, Ripor3, Gm14236, Osbpl2, Zfp512b, Gm23675, Slc33a1, Mir8120, Glt28d2, Gm37240, ENSMUSG00000106508, Arhgef2, Dennd4b, Slc27a3, Gm29560, Celsr2, Gm43005, Gm43402, Ppp3ca, Ankrd6, Rpp25l, Cdk5rap2, Orc1
